Relations of Homo sapiens SLC45A2 in MSigDB transcription factor motif sets, through Pathway Commons

SLC45A2 has its expression controlled by BPTF.